Set: NALM6 HAEMATOPOIETIC AND LYMPHOID TISSUE
Species: Homo sapiens
Database: Enrichr library Cancer Cell Line Encyclopedia
Set type: genes highly expressed in a cancer cell line relative to other lines
Resource: https://portals.broadinstitute.org/ccle/home

Genes (229):
CIAO3, FLT1, KCTD17, CLTC-IT1, TTC7A, LOC100128554, SMOC2, ERG, H3C3, STK38, LOC284551, SH2D4B, KRTAP5-9, RCSD1, IKZF2, S1PR4, LOC100130357, LRRC7, ATP4B, N4BP3, PPP2R3B, GTSF1L, LOC100506546, CPXM1, MROH8,
H4C1, ESAM, RAG2, IGLL3P, H1-5, TTTY14, H2AC4, HCG27, USP9Y, SNX32, C7orf57, PHACTR3, IGLV4-3, LGR5, NRG3, LINC00163, IGHD, ZNF608, MXD3, TAPT1, RIC1, DGKD, ANKRD30B, GPR18, ZNF519,
GUSBP11, GPR146, CDK20, ZNF225, TMSB4Y, RIMS3, LOC100130503, H2BC10, TSGA10IP, CRAMP1, LIG4, VPREB3, MT1G, NFATC4, LOC100507193, RRN3P3, TIFA, NSG1, MSS51, H4C13, QRSL1, H2BC13, LOC100129104, NREP, ZNF852,
CHTF18, ATF5, ITIH3, TLE4, CLEC14A, E2F1, UBQLNL, C21orf58, TTTY15, LOC442075, LOC100294362, H3C2, NKAIN4, IGLL1, TAFA5, SOX7, HPS4, YPEL1, ISM1, GPIHBP1, LOC100128751, GBP4, H3C8, ZNF22-AS1, TRPM2,
PDZD9, C20orf96, S1PR3, RPRML, FAM13A-AS1, ABHD17B, LOC338739, H2BC8, STAP1, CD79B, VPREB1, STIM2, LOC641518, CLEC12B, ZCCHC7, H4C5, PLD4, BEND4, FAM193B, KMT2D, TCERG1L, RASD1, DDIT4L, H3C1, DECR2,
MCF2L2, PTGDR, GFOD1, LGR6, MPPED2, PHYHD1, DDN, LOC100132356, LOC728537, VMO1, HERC3, FSHR, GPER1, LOC100506972, H2BC17, EBF1, TTN, RAG1, GRAP, HAR1A, LOC100507322, ZNF792, PABIR3, MYO18B, COL9A3,
EDA, SYNE3, H2BC14, LOC100130458, GAB1, TCF3, PARP15, KANK3, ZGRF1, NIBAN3, TOP2B, PPEF1, SCARNA17, UTY, IRX1, MEF2A, ABCB4, IGHV1-69, PAN3-AS1, RHOXF1, IGHM, CD19, FBXW4P1, IPCEF1, STARD9,
IGLV2-14, AEBP1, LOC283588, LOC100505564, TAS2R10, IGHV1-2, NR2C1, TBL1Y, LRP5L, STOX1, N4BP2L2-IT2, CHST2, H2AC16, HFM1, PDGFRA, E2F2, BACH2, SLC22A16, IFNA10, SH2D3C, TMIE, CATSPER2, H3C11, DTX1, MIER3,
GOLGA2P5, LOC100652825, TCL1A, MTMR3, ABHD15, LOC283693, ANKRD26P3, LOC100505525, RASAL1, CCRL2, DNTT, H4C2, GPR155, OR7D2, PRKY, LRRC8C-DT, SNORA68, DOK3, CD72, ADGRF3, GAB3, ATRNL1, HMHB1, SPICE1, MRAP2,
PKN3, ARPP21, PPFIA4, GPR32
